Organism: Macaca mulatta
Source: Gene Ontology annotations
Aspect: molecular function
Evidence codes: IBA biological aspect of ancestor; IEA electronic annotation

Genes annotated directly (2):
- EPRS1 (glutamyl-prolyl-tRNA synthetase 1): enables, IBA; IEA
- PARS2 (prolyl-tRNA synthetase 2, mitochondrial): enables, IBA; IEA

GO term: proline-tRNA ligase activity
Catalysis of the reaction: ATP + L-proline + tRNA(Pro) = AMP + diphosphate + L-prolyl-tRNA(Pro).
Identifier: GO:0004827
Synonyms: prolyl-tRNA synthetase activity
Parent terms: is a aminoacyl-tRNA ligase activity
